Set: YCK2
Organism: Saccharomyces cerevisiae
Source: YeastEnrichr library PPI Hubs BioGRID 2018
Set type: interaction partners of the named gene

Genes (253):
ABP140, ACK1, ADD37, ADK1, ADP1, AIM3, AKR1, ALY2, AMD1, ARC1, ARE2, ARK1, ARP8, ARV1, ASM4, ATC1, ATG9, ATP10, AVT4, BDF2, BFR2, BIT2, BMH2, BMS1, BUD21,
BUD27, BZZ1, CAF20, CCT7, CCW22, CDC13, CDC3, CDC33, CDC55, CHS1, CMR3, CNS1, COQ5, CRM1, CRN1, CRZ1, CST26, CTI6, CTL1, CUZ1, CWC25, CYC1, CYC7, DHH1, DIG2,
DMA2, DOM34, DRE2, DUS1, DUS3, EAF7, EAP1, ECM3, EIS1, ELO3, ENP1, ENT5, EOS1, ESBP6, EUC1, FDO1, FPK1, FPS1, FRT2, FYV6, GDS1, GIR2, GLN4, GLO3, GRE3,
GSR1, GUS1, HAB1, HAS1, HBT1, HDA2, HEH2, HEK2, HEL2, HNT1, HOI1, HOP1, HSP82, INH1, IRC8, IST2, JJJ2, KKQ8, KRS1, KSP1, LAA2, LAP2, LAS17, LEO1, LFT1,
LHP1, LHS1, LPX1, MBP1, MDG1, MGS1, MIH1, MIY2, MLF3, MLP2, MPC54, MSK1, MSS4, MST27, MTW1, NAB2, NCL1, NDJ1, NGL2, NHP10, NOP53, NSI1, NSR1, NUP53, NVJ2,
OLA1, OSH2, OSH3, PAH1, PAR32, PBP2, PDR5, PEX35, PFK26, PGA2, PHO13, PHO23, PIK1, PKC1, PPA2, PRE10, PRM7, PRP11, PRP22, PRP5, PRP6, PRX1, PTC1, PTH2, PTP2,
PUS4, PYP1, RCI37, RCM1, RGS2, RNH70, ROG3, RPA12, RPB3, RPS18B, RRN6, RRP5, RSA3, RTN2, RVS167, SAS10, SEC2, SET5, SGE1, SGS1, SHE3, SHO1, SHS1, SIP5, SKT5,
SLA1, SLM5, SLX5, SMF1, SMY1, SNL1, SOL1, SOL2, SPB1, SPO21, SPP1, SPT16, SRO7, SRP1, SSC1, SSD1, STE3, STP22, STP3, SUN4, TDA1, TEF2, THO1, TPS2, TRI1,
TRM8, TRP1, TRZ1, UAF30, UBP10, UBP7, UBP9, UBX4, UBX5, URN1, UTP25, UTP7, VCX1, VHS2, VIP1, VPS27, VPS64, YAP3, YAP6, YBL055C, YBR225W, YCK1, YCK2, YDR034C-C, YDR109C,
YDR170W-A, YER079W, YGR027W-A, YGR038C-A, YGR126W, YHR131C, YHR214C-C, YJR056C, YKL091C, YLR257W, YLR326W, YLR410W-A, YMC1, YML045W-A, YML083C, YML096W, YMR046C, YNG2, YNL033W, YNL034W, YNL054W-A, YNL284C-A, YOL103W-A, YOR1, YPL257W-A,
YPR137C-A, YPR158C-C, YPR158W-A
